Organism: Homo sapiens
Source: miEAA, miRPathDB KEGG mature

microRNAs (6):
hsa-miR-941, hsa-miR-4746-3p, hsa-miR-4764-3p, hsa-miR-3613-5p, hsa-miR-5579-5p, hsa-miR-1199-3p

microRNA set: Mineral absorption
